Organism: Homo sapiens
Source: ChEA3 tissue library, cervix
Content: genes co-expressed with the factor in samples of this tissue

Co-expressed genes (300):
AMD1P4 SVOP TCF23 PDE4C RP11-586D19.1 PRND USHBP1 SLC24A4 ATP6V0D2 C8orf34 CYP1A2 MYO1F ATP1A4 PLA2G4C LY6G5C TMEM130 AC009967.3 PANO1 WDR93 DMC1 TBC1D27P ZNHIT1 TMEM213 TLR10 TRAPPC4
E2F3P2 RINL PSTPIP1 NMUR1 SCLT1 PIWIL2 KCNJ6 CFAP97D1 SNX22 CCL16 AC024592.12 ANKUB1 REXO1L1P C2orf81 MAST1 GUSBP5 RSPH3 GIMAP1 ZNF490 ZNF90P3 HSP90AB7P FBXO40 MTND1P10 DOCK8 SPACA9
ELF5 ZNF567 KCNG4 ZNF677 DDX25 ITIH5 ZNF430 S100B NKG7 RP5-1000K24.2 HAMP ZNF716 AGXT CTD-2521M24.4 SPN TSLIG1 HMGB1P1 SLC7A7 CFAP107 TMEM266 SP140L CCL5 MRPL57 SLIRP-OT1 PRSS40A
ANKRD19P ZC3H12D ZNF713 PPM1K RP11-483K5.2 AS3MT LAMTOR5 FCN1 TBXAS1 FBXO27 GABPB2 SLC30A2 BCORP1 RP3-499B10.3 ZNF99 MTFMT ZBTB8B RP11-113I24.1 CCDC24 C1orf167 PABIR3 SLC11A1 TMEM106A AC016712.1 RPLP0P2
RPL35P4 AC019109.1 NOS2P3 LRRC69 IGHVII-30-43 AC008132.13 TMEM108 RP13-198D9.4 DZANK1 RPS6P20 ATAD3C SLC60A1 ZNF439 SENP7 SCARF1 ATP1B2 RP11-2I17.1 GTF2IRD2 TAPBPL ST8SIA4 SLC15A2 GEMIN6 KCNA7 CD84 RPL21P18
UBTFL9 ZNF90 CNOT6L PTPN2 C2 RP11-229P13.2 IL5RA RP11-302B13.1 CHST5 SSTR2 APOC1P1 RP11-34P1.1 MAP4K1 PIGP SOX11 SLC67A2 GPR85 ZNF432 AP006285.1 AP006285.2 RP11-691N7.6 LAIR1 C6orf141 RP11-58E21.1 AC009963.5
IGSF1 DDX50P1 CD22 LILRA6 RP11-648O15.1 C12orf43 CDKAL1 STARD10 BCDIN3D GRM4 PAK3 MYOG CD8A GTF2IP11 CENPC SNAP29 ADRA1A LST1 TLR7 BCL2L14 OTUD1 ZNF273 ZNF766 SMIM19 SCIMP
TAF3 ZNF429 CACNG8 SHROOM4 TMEM163 SENP2 AL356053.1 TPRKB PNLIPRP1 ZNF793 ICOSLG CCDC30 INSYN1 CIRSR PDGFA VSIG1 TMBIM4 DNAH7 ZNF20 PTPN6 BCAS1 NSRP1 FAM153CP CPPED1 LEP
RP3-476K8.4 TSLIG3C BNIP3P37 CFAP300 SYP AP4M1 RP11-466F5.9 CALCRL NCALD RUBCN ARID4A WDR17 CES4A PILRA TMEM220 NACA4P SYTL3 ZNF843 ZNF554 FAM221A GPM6A ZNF829 ZNF302 CNTNAP2 IPO5P1
CA5A CMB9-22P13.1 DEMA1 RASGRP4 TRIM69 SELENOH ARMCX7P PCDHGA8 RCSD1 IL40 FYB1 ATG10 KLF8 CDH17 AMZ2P1 FCER1A RPL15P2 NIBAN3 SLC7A9 VAV1 UBXN11 SIRPB2 UPB1 TRAT1 GAB3
USP8 CD300A CA6 EEF1AKMT1 RP11-745O10.4 NDST3 RP11-332O19.2 MITD1 SLC52A1 ANAPC11 USP9Y SIGLEC8 KCNJ2 IDO2 POTEE CLEC1B ZNF556 ZNF506 CD47 ACP3 SLCO5A1 ZC3H8 ZNF253 SIGLEC10 MRPL48
SDC3 ZNF487 CPAMD8 FHIT MYL10 DOCK8-AS1 SLIRP NDUFV3 SMIM11B PCDH11X RPS27AP2 ZNF264 AC019181.3 GMFB ZNF271P SULT2A1 ZNF233 MGC2752 ACSL6 TAF8 AC090602.2 SPIB CALCOCO2 CRX LRTOMT

Transcription factor: ZNF835 (zinc finger protein 835)
